Organism: Homo sapiens
Source: Enrichr library PFOCR Pathways 2023
Set type: genes read from a pathway figure of a published paper
Resource: https://pfocr.wikipathways.org/

Genes (28):
IFNA9, IFNA16, IFNA5, PIN1, ISG15, JUN, IFNA11, IFNA12, IFNA14, TRAF3, IRF7, RIPK1, IFNA7, IRF3, UNK, IFNA15, IFNG, IFNA2, TRAF6, IFNA13, IFNA4, IFNAB, IFNA6, FADD, MAVS,
TBK1, IFNA1, TANK

Set: PMC3421730 F6
Study: PMC3421730
